positive regulation of cartilage development
Rattus norvegicus, Gene Ontology annotations

Any process that increases the rate, frequency, or extent of cartilage development, the process whose specific outcome is the progression of the cartilage over time, from its formation to the mature structure. Cartilage is a connective tissue dominated by extracellular matrix containing collagen type II and large amounts of proteoglycan, particularly chondroitin sulfate.

Identifier: GO:0061036
Parent terms: is a positive regulation of developmental process; is a positive regulation of multicellular organismal process; is a regulation of cartilage development
Regulates: positively regulates cartilage development
Child terms with annotated genes: positive regulation of chondrocyte differentiation (23)
Aspect: biological process
Evidence codes: IEA electronic annotation; ISO sequence orthology; ISS sequence or structural similarity

Genes annotated directly (8):
- Bmp10 (bone morphogenetic protein 10): involved in, IEA; ISO
- Gdf2 (growth differentiation factor 2): involved in, IEA; ISO
- Mdk (midkine): involved in, ISS; IEA; ISO
- Scx (scleraxis bHLH transcription factor): involved in, ISO
- Sox5 (SRY-box transcription factor 5): involved in, IEA; ISO
- Sox6 (SRY-box transcription factor 6): involved in, ISO
- Sox9 (SRY-box transcription factor 9): acts upstream of or within, ISO | involved in, ISS; IEA; ISO
- Zbtb16 (zinc finger and BTB domain containing 16): involved in, ISS; IEA; ISO

Genes annotated directly: acts upstream of or within, ISO (6):
- Bmp4 (bone morphogenetic protein 4)
- Wnt5a (Wnt family member 5A)
- Bmp2 (bone morphogenetic protein 2)
- Bmp1 (bone morphogenetic protein 1)
- Ccn1 (cellular communication network factor 1)
- Smad1 (SMAD family member 1)

Further genes annotated to more specific terms (19):
- Bmp6 (bone morphogenetic protein 6)
- Fgf18 (fibroblast growth factor 18)
- Gdf5 (growth differentiation factor 5)
- Gdf6 (growth differentiation factor 6)
- Gli3 (GLI family zinc finger 3)
- Hoxa11 (homeobox A11)
- Hoxd11 (homeobox D11)
- Loxl2 (lysyl oxidase-like 2)
- Mustn1 (musculoskeletal, embryonic nuclear protein 1)
- Pkdcc (protein kinase domain containing, cytoplasmic)
- Por (cytochrome p450 oxidoreductase)
- Prkg2 (protein kinase cGMP-dependent 2)
- Ptger1 (prostaglandin E receptor 1)
- Ptger4 (prostaglandin E receptor 4)
- Runx2 (RUNX family transcription factor 2)
- Smad3 (SMAD family member 3)
- Smad7 (SMAD family member 7)
- Thrb (thyroid hormone receptor beta)
- Zfp219 (zinc finger protein 219)
